Organism: Xenopus tropicalis
Source: Gene Ontology annotations
Aspect: cellular component
Evidence codes: IBA biological aspect of ancestor; IEA electronic annotation; ISS sequence or structural similarity

Genes annotated directly (2):
- snrnp70 (small nuclear ribonucleoprotein, U1 70kDa subunit): part of, ISS; IBA
- snrpc (small nuclear ribonucleoprotein polypeptide C): part of, IEA; ISS

Genes annotated directly: part of, IEA; IBA (5):
- luc7l (LUC7-like)
- snrpf (small nuclear ribonucleoprotein polypeptide F)
- snrpe (small nuclear ribonucleoprotein polypeptide E)
- luc7l3 (LUC7-like 3 pre-mRNA splicing factor)
- luc7l2 (LUC7-like 2 pre-mRNA splicing factor)

Genes annotated directly: part of, IBA (10):
snrpb2, prpf39, snrpg, snrpd2, prpf40b, prpf39.2, snrpd1, prpf40a, snrpa, snrpb

GO term: U1 snRNP
A ribonucleoprotein complex that contains small nuclear RNA U1, a heptameric ring of Sm proteins, as well as several proteins that are unique to the U1 snRNP, most of which remain associated with the U1 snRNA both while the U1 snRNP is free or assembled into a series of spliceosomal complexes.
Identifier: GO:0005685
Synonyms: snRNP U1
Parent terms: is a spliceosomal snRNP complex
